# CAAX-protein geranylgeranyltransferase complex

Organism: Caenorhabditis elegans
Source: Gene Ontology annotations
Aspect: cellular component
Evidence codes: IBA biological aspect of ancestor

A heterodimeric enzyme, composed of an alpha and a beta subunit. Participates in the post-translational C-terminal modification of several small GTPases, allowing their targeting to the membrane.

Genes annotated directly (1):
- fnta-1 (Protein farnesyltransferase/geranylgeranyltransferase type-1 subunit alpha): part of, IBA

Identifier: GO:0005953
Parent terms: is a intracellular protein-containing complex; is a transferase complex
